histidine-tRNA ligase activity
Macaca mulatta, Gene Ontology annotations

Catalysis of the reaction: ATP + L-histidine + tRNA(His) = AMP + diphosphate + L-histidyl-tRNA(His).

Identifier: GO:0004821
Synonyms: histidyl-tRNA synthetase activity
Parent terms: is a aminoacyl-tRNA ligase activity
Aspect: molecular function
Evidence codes: IBA biological aspect of ancestor; IEA electronic annotation

Genes annotated directly (2):
- HARS1 (histidyl-tRNA synthetase 1): enables, IEA; IBA
- HARS2 (histidyl-tRNA synthetase 2, mitochondrial): enables, IEA; IBA
